Organism: Homo sapiens
Source: KEA3, PIPs library
Content: binding partners predicted by PIPs

Interacting proteins (112):
RAP1A YWHAQ GRIK2 GRK1 YWHAH SPTBN1 MAPK1 RPS6KA5 AGTR1 MAP3K5 CLTC JUN GRB10 RAB5A NR4A2 APPL2 FRS3 IRAK1 RAB13 PKP4 LCK DUSP3 ACAP3 MAPK12 PARD6G
CDK5R1 YWHAB NR3C1 STAT5A SMAD2 PRKCA MKNK1 DUSP10 RAP2A SH3BP2 YWHAZ FYN GAPDH NRAS DOK5 RAB5B JAK2 KRT18 PARD6A HSF1 XPO1 ACTN1 VAV1 RAF1 GNB2
TBCE MAPK3 ABI1 PRKCZ IL2RB YWHAG RASGRF2 MAP2K2 AKT1 BCL2 GYS1 TBXA2R DUSP2 RB1 RBL2 STK3 CFLAR MAPK13 STAP2 MAPK10 CDK4 DUSP1 PDGFRB YWHAE PI4K2A
PRKCE RSU1 BRAF HSP90AA1 CEACAM1 JAK1 NAP1L1 DUSP16 PRKAA1 CDC25A PRKACA PDPK1 PRKG1 SGK1 NIBAN2 BAD GRK5 SRC ARAF NOP2 GNA13 DUSP6 MTMR3 GPA33 RPS6KA2
MAPK7 PKN2 RAP1GAP IPO7 COPS3 PEBP1 DOCK2 STK10 DUSP4 ARRB2 PBK IL6ST

Kinase: MAP2K1 (mitogen-activated protein kinase kinase 1)
